Organism: Aspergillus nidulans FGSC A4
Source: Gene Ontology annotations
Aspect: biological process
Evidence codes: IEA electronic annotation

Genes annotated directly (2):
- ANIA_07562 (putative alpha-1,6-mannosyltransferase subunit): involved in, IEA
- rhoC: involved in, IEA

Further genes annotated to more specific terms (4):
- ANIA_02447 (protein artE)
- chsA (chitin synthase class I)
- chsC
- ANIA_03445 (putative chitin synthase activator (Chs3))

GO term: division septum assembly
The assembly and arrangement of a septum that spans the plasma membrane interface between progeny cells following cytokinesis. The progeny cells that form a division septum are not able to exchange intracellular material.
Identifier: GO:0000917
Synonyms: division septum formation; formation of division septum
Parent terms: is a cell septum assembly
Child terms with annotated genes: division septum site selection (2); mitotic division septum assembly (2)
